homocysteine metabolic process
Macaca mulatta, Gene Ontology annotations

The chemical reactions and pathways involving homocysteine, the amino acid alpha-amino-gamma-mercaptobutanoic acid. Homocysteine is an important intermediate in the metabolic reactions of its S-methyl derivative, methionine.

Identifier: GO:0050667
Synonyms: Hcy metabolic process; Hcy metabolism; homocysteine metabolism
Parent terms: is a sulfur amino acid metabolic process; is a non-proteinogenic amino acid metabolic process
Child terms with annotated genes: transsulfuration (2); L-methionine cycle (10); L-homocysteine catabolic process (2)
Aspect: biological process
Evidence codes: IBA biological aspect of ancestor; IEA electronic annotation; ISS sequence or structural similarity

Genes annotated directly (2):
- DPEP1 (dipeptidase 1): involved in, IEA; ISS
- MTRR (5-methyltetrahydrofolate-homocysteine methyltransferase reductase): involved in, IEA; IBA

Genes annotated directly: involved in, IEA (7):
CPS1 MTHFR CBS MMUT MARS1 BPHL NOX4

Further genes annotated to more specific terms (13):
- A0A1D5QU76
- ADI1 (acireductone dioxygenase 1)
- AHCY (adenosylhomocysteinase)
- AHCYL1 (adenosylhomocysteinase like 1)
- AHCYL2 (adenosylhomocysteinase like 2)
- APIP (APAF1 interacting protein)
- BLMH (bleomycin hydrolase)
- CTH (cystathionine gamma-lyase)
- ENOPH1 (enolase-phosphatase 1)
- GNMT (glycine N-methyltransferase)
- MRI1 (methylthioribose-1-phosphate isomerase 1)
- MTAP (methylthioadenosine phosphorylase)
- MTHFD1 (methylenetetrahydrofolate dehydrogenase, cyclohydrolase and formyltetrahydrofolate synthetase 1)
